E2F6
Homo sapiens, miEAA, TransmiR Transcription factors precursor

microRNAs (768):
hsa-let-7a-3, hsa-let-7b, hsa-let-7i, hsa-mir-101-1, hsa-mir-101-2, hsa-mir-10392, hsa-mir-10393, hsa-mir-10394, hsa-mir-10395, hsa-mir-10396a, hsa-mir-10397, hsa-mir-10398, hsa-mir-10399, hsa-mir-103a-2, hsa-mir-10400, hsa-mir-10522, hsa-mir-10523, hsa-mir-10525, hsa-mir-106a, hsa-mir-106b, hsa-mir-107, hsa-mir-10a, hsa-mir-1178, hsa-mir-1181, hsa-mir-1182,
hsa-mir-1183, hsa-mir-1184-1, hsa-mir-1184-2, hsa-mir-1184-3, hsa-mir-1199, hsa-mir-1200, hsa-mir-1203, hsa-mir-1204, hsa-mir-1205, hsa-mir-1206, hsa-mir-1207, hsa-mir-12114, hsa-mir-12116, hsa-mir-12122, hsa-mir-12124, hsa-mir-12127, hsa-mir-12129, hsa-mir-12130, hsa-mir-12136, hsa-mir-1225, hsa-mir-1226, hsa-mir-1227, hsa-mir-1228, hsa-mir-1229, hsa-mir-1231,
hsa-mir-1233-1, hsa-mir-1233-2, hsa-mir-1234, hsa-mir-1236, hsa-mir-1237, hsa-mir-124-1, hsa-mir-124-3, hsa-mir-1244-1, hsa-mir-1247, hsa-mir-1248, hsa-mir-1249, hsa-mir-1255b-2, hsa-mir-1256, hsa-mir-1258, hsa-mir-1260b, hsa-mir-1264, hsa-mir-1266, hsa-mir-1267, hsa-mir-1268b, hsa-mir-1271, hsa-mir-1272, hsa-mir-1273c, hsa-mir-1278, hsa-mir-128-1, hsa-mir-128-2,
hsa-mir-1285-1, hsa-mir-1286, hsa-mir-1289-1, hsa-mir-1289-2, hsa-mir-1290, hsa-mir-1293, hsa-mir-1294, hsa-mir-1296, hsa-mir-1298, hsa-mir-1302-10, hsa-mir-1302-11, hsa-mir-1302-2, hsa-mir-1302-3, hsa-mir-1302-5, hsa-mir-1303, hsa-mir-1306, hsa-mir-1307, hsa-mir-130a, hsa-mir-130b, hsa-mir-132, hsa-mir-1322, hsa-mir-135b, hsa-mir-138-1, hsa-mir-139, hsa-mir-140,
hsa-mir-144, hsa-mir-1469, hsa-mir-146b, hsa-mir-148a, hsa-mir-149, hsa-mir-151a, hsa-mir-153-1, hsa-mir-153-2, hsa-mir-1537, hsa-mir-1539, hsa-mir-155, hsa-mir-15a, hsa-mir-16-1, hsa-mir-17, hsa-mir-181a-2, hsa-mir-181b-2, hsa-mir-1825, hsa-mir-1843, hsa-mir-185, hsa-mir-188, hsa-mir-18a, hsa-mir-18b, hsa-mir-1908, hsa-mir-1909, hsa-mir-1910,
hsa-mir-1911, hsa-mir-1912, hsa-mir-1914, hsa-mir-1915, hsa-mir-193a, hsa-mir-193b, hsa-mir-195, hsa-mir-196a-1, hsa-mir-19a, hsa-mir-19b-1, hsa-mir-19b-2, hsa-mir-200a, hsa-mir-200b, hsa-mir-208a, hsa-mir-208b, hsa-mir-20a, hsa-mir-20b, hsa-mir-21, hsa-mir-210, hsa-mir-2110, hsa-mir-2116, hsa-mir-212, hsa-mir-219a-1, hsa-mir-22, hsa-mir-224,
hsa-mir-2276, hsa-mir-2277, hsa-mir-2278, hsa-mir-2355, hsa-mir-23a, hsa-mir-23b, hsa-mir-23c, hsa-mir-24-1, hsa-mir-24-2, hsa-mir-2467, hsa-mir-25, hsa-mir-2681, hsa-mir-26a-1, hsa-mir-26b, hsa-mir-27a, hsa-mir-27b, hsa-mir-28, hsa-mir-2909, hsa-mir-29b-2, hsa-mir-29c, hsa-mir-301a, hsa-mir-301b, hsa-mir-3064, hsa-mir-30c-1, hsa-mir-30e,
hsa-mir-31, hsa-mir-3115, hsa-mir-3120, hsa-mir-3121, hsa-mir-3122, hsa-mir-3125, hsa-mir-3127, hsa-mir-3128, hsa-mir-3130-2, hsa-mir-3132, hsa-mir-3134, hsa-mir-3135a, hsa-mir-3137, hsa-mir-3138, hsa-mir-3140, hsa-mir-3143, hsa-mir-3146, hsa-mir-3150a, hsa-mir-3150b, hsa-mir-3152, hsa-mir-3155a, hsa-mir-3161, hsa-mir-3162, hsa-mir-3163, hsa-mir-3165,
hsa-mir-3166, hsa-mir-3167, hsa-mir-3170, hsa-mir-3173, hsa-mir-3174, hsa-mir-3176, hsa-mir-3177, hsa-mir-3178, hsa-mir-3179-1, hsa-mir-3179-4, hsa-mir-3180-1, hsa-mir-3180-2, hsa-mir-3180-3, hsa-mir-3180-4, hsa-mir-3180-5, hsa-mir-3183, hsa-mir-3191, hsa-mir-3194, hsa-mir-3198-2, hsa-mir-3199-2, hsa-mir-32, hsa-mir-3202-1, hsa-mir-320b-1, hsa-mir-320b-2, hsa-mir-324,
hsa-mir-330, hsa-mir-335, hsa-mir-339, hsa-mir-33a, hsa-mir-33b, hsa-mir-340, hsa-mir-342, hsa-mir-34b, hsa-mir-34c, hsa-mir-3605, hsa-mir-3609, hsa-mir-3610, hsa-mir-3613, hsa-mir-3614, hsa-mir-3616, hsa-mir-3618, hsa-mir-3619, hsa-mir-362, hsa-mir-3620, hsa-mir-3621, hsa-mir-363, hsa-mir-3648-2, hsa-mir-3649, hsa-mir-3651, hsa-mir-3652,
hsa-mir-3654, hsa-mir-3657, hsa-mir-3658, hsa-mir-365a, hsa-mir-3662, hsa-mir-3665, hsa-mir-3671, hsa-mir-3675, hsa-mir-3677, hsa-mir-3680-1, hsa-mir-3680-2, hsa-mir-3684, hsa-mir-3686, hsa-mir-3691, hsa-mir-3692, hsa-mir-3714, hsa-mir-375, hsa-mir-378a, hsa-mir-378d-2, hsa-mir-378e, hsa-mir-378i, hsa-mir-3908, hsa-mir-3909, hsa-mir-3912, hsa-mir-3913-1,
hsa-mir-3913-2, hsa-mir-3916, hsa-mir-3917, hsa-mir-3920, hsa-mir-3936, hsa-mir-3939, hsa-mir-3940, hsa-mir-3941, hsa-mir-3942, hsa-mir-3943, hsa-mir-3973, hsa-mir-3978, hsa-mir-424, hsa-mir-4254, hsa-mir-4256, hsa-mir-4257, hsa-mir-4258, hsa-mir-4259, hsa-mir-4260, hsa-mir-4263, hsa-mir-4267, hsa-mir-4281, hsa-mir-4285, hsa-mir-429, hsa-mir-4292,
hsa-mir-4295, hsa-mir-4297, hsa-mir-4306, hsa-mir-4315-1, hsa-mir-4315-2, hsa-mir-4322, hsa-mir-4324, hsa-mir-4424, hsa-mir-4434, hsa-mir-4436b-1, hsa-mir-4436b-2, hsa-mir-4440, hsa-mir-4441, hsa-mir-4442, hsa-mir-4444-1, hsa-mir-4447, hsa-mir-4448, hsa-mir-4449, hsa-mir-4453, hsa-mir-4458, hsa-mir-4466, hsa-mir-4467, hsa-mir-4470, hsa-mir-4476, hsa-mir-4479,
hsa-mir-448, hsa-mir-4482, hsa-mir-4485, hsa-mir-4489, hsa-mir-4492, hsa-mir-4496, hsa-mir-4498, hsa-mir-4499, hsa-mir-449a, hsa-mir-449b, hsa-mir-449c, hsa-mir-4503, hsa-mir-4504, hsa-mir-4505, hsa-mir-4508, hsa-mir-450a-1, hsa-mir-450a-2, hsa-mir-450b, hsa-mir-4511, hsa-mir-4514, hsa-mir-4515, hsa-mir-4517, hsa-mir-4519, hsa-mir-451a, hsa-mir-452,
hsa-mir-4520-2, hsa-mir-4525, hsa-mir-4530, hsa-mir-454, hsa-mir-4540, hsa-mir-4632, hsa-mir-4633, hsa-mir-4635, hsa-mir-4636, hsa-mir-4637, hsa-mir-4638, hsa-mir-4639, hsa-mir-4641, hsa-mir-4642, hsa-mir-4644, hsa-mir-4645, hsa-mir-4647, hsa-mir-4648, hsa-mir-4651, hsa-mir-4653, hsa-mir-4654, hsa-mir-4657, hsa-mir-4659a, hsa-mir-4659b, hsa-mir-4660,
hsa-mir-4663, hsa-mir-4664, hsa-mir-4666a, hsa-mir-4667, hsa-mir-4668, hsa-mir-4671, hsa-mir-4672, hsa-mir-4673, hsa-mir-4674, hsa-mir-4677, hsa-mir-4680, hsa-mir-4681, hsa-mir-4683, hsa-mir-4685, hsa-mir-4687, hsa-mir-4688, hsa-mir-4691, hsa-mir-4695, hsa-mir-4696, hsa-mir-4698, hsa-mir-4705, hsa-mir-4706, hsa-mir-4707, hsa-mir-4710, hsa-mir-4712,
hsa-mir-4714, hsa-mir-4716, hsa-mir-4720, hsa-mir-4722, hsa-mir-4723, hsa-mir-4726, hsa-mir-4727, hsa-mir-4729, hsa-mir-4730, hsa-mir-4731, hsa-mir-4732, hsa-mir-4734, hsa-mir-4738, hsa-mir-4741, hsa-mir-4742, hsa-mir-4744, hsa-mir-4745, hsa-mir-4747, hsa-mir-4748, hsa-mir-4749, hsa-mir-4751, hsa-mir-4754, hsa-mir-4755, hsa-mir-4758, hsa-mir-4761,
hsa-mir-4762, hsa-mir-4763, hsa-mir-4764, hsa-mir-4765, hsa-mir-4766, hsa-mir-4767, hsa-mir-4774, hsa-mir-4775, hsa-mir-4777, hsa-mir-4779, hsa-mir-4781, hsa-mir-4782, hsa-mir-4784, hsa-mir-4787, hsa-mir-4793, hsa-mir-4797, hsa-mir-4799, hsa-mir-4800, hsa-mir-4801, hsa-mir-4803, hsa-mir-4804, hsa-mir-486-1, hsa-mir-490, hsa-mir-491, hsa-mir-497,
hsa-mir-5001, hsa-mir-5003, hsa-mir-5004, hsa-mir-5006, hsa-mir-5008, hsa-mir-5009, hsa-mir-500a, hsa-mir-500b, hsa-mir-501, hsa-mir-5010, hsa-mir-502, hsa-mir-503, hsa-mir-504, hsa-mir-5047, hsa-mir-505, hsa-mir-5087, hsa-mir-5088, hsa-mir-5090, hsa-mir-5091, hsa-mir-5093, hsa-mir-5094, hsa-mir-5188, hsa-mir-5189, hsa-mir-5191, hsa-mir-532,
hsa-mir-542, hsa-mir-544b, hsa-mir-548a-3, hsa-mir-548ac, hsa-mir-548al, hsa-mir-548aq, hsa-mir-548ar, hsa-mir-548at, hsa-mir-548av, hsa-mir-548ax, hsa-mir-548b, hsa-mir-548bb, hsa-mir-548d-1, hsa-mir-548h-3, hsa-mir-548l, hsa-mir-548n, hsa-mir-548s, hsa-mir-548u, hsa-mir-548v, hsa-mir-550a-1, hsa-mir-550a-3, hsa-mir-554, hsa-mir-556, hsa-mir-5572, hsa-mir-558,
hsa-mir-5581, hsa-mir-5582, hsa-mir-5587, hsa-mir-5588, hsa-mir-559, hsa-mir-561, hsa-mir-562, hsa-mir-564, hsa-mir-567, hsa-mir-5684, hsa-mir-5688, hsa-mir-5690, hsa-mir-5691, hsa-mir-5692c-2, hsa-mir-5695, hsa-mir-5696, hsa-mir-5698, hsa-mir-5706, hsa-mir-5707, hsa-mir-574, hsa-mir-576, hsa-mir-577, hsa-mir-578, hsa-mir-5787, hsa-mir-579,
hsa-mir-580, hsa-mir-581, hsa-mir-584, hsa-mir-586, hsa-mir-589, hsa-mir-590, hsa-mir-591, hsa-mir-592, hsa-mir-593, hsa-mir-595, hsa-mir-600, hsa-mir-601, hsa-mir-605, hsa-mir-6068, hsa-mir-607, hsa-mir-6070, hsa-mir-6075, hsa-mir-6077, hsa-mir-6079, hsa-mir-608, hsa-mir-6080, hsa-mir-6081, hsa-mir-6083, hsa-mir-6084, hsa-mir-609,
hsa-mir-6090, hsa-mir-611, hsa-mir-612, hsa-mir-6124, hsa-mir-613, hsa-mir-6131, hsa-mir-6132, hsa-mir-6133, hsa-mir-614, hsa-mir-6165, hsa-mir-619, hsa-mir-621, hsa-mir-625, hsa-mir-626, hsa-mir-628, hsa-mir-629, hsa-mir-634, hsa-mir-635, hsa-mir-636, hsa-mir-638, hsa-mir-639, hsa-mir-640, hsa-mir-643, hsa-mir-647, hsa-mir-648,
hsa-mir-649, hsa-mir-6499, hsa-mir-6501, hsa-mir-6502, hsa-mir-6504, hsa-mir-6508, hsa-mir-6511a-1, hsa-mir-6511b-1, hsa-mir-6512, hsa-mir-6513, hsa-mir-6515, hsa-mir-6516, hsa-mir-652, hsa-mir-658, hsa-mir-659, hsa-mir-660, hsa-mir-661, hsa-mir-663a, hsa-mir-664a, hsa-mir-664b, hsa-mir-6716, hsa-mir-6717, hsa-mir-6719, hsa-mir-6721, hsa-mir-6726,
hsa-mir-6727, hsa-mir-6728, hsa-mir-6729, hsa-mir-6730, hsa-mir-6731, hsa-mir-6732, hsa-mir-6733, hsa-mir-6734, hsa-mir-6737, hsa-mir-6739, hsa-mir-6741, hsa-mir-6742, hsa-mir-6743, hsa-mir-6745, hsa-mir-6746, hsa-mir-6748, hsa-mir-675, hsa-mir-6752, hsa-mir-6753, hsa-mir-6754, hsa-mir-6755, hsa-mir-6756, hsa-mir-6759, hsa-mir-676, hsa-mir-6763,
hsa-mir-6765, hsa-mir-6767, hsa-mir-6768, hsa-mir-6769a, hsa-mir-6770-1, hsa-mir-6770-3, hsa-mir-6772, hsa-mir-6773, hsa-mir-6774, hsa-mir-6775, hsa-mir-6776, hsa-mir-6777, hsa-mir-6778, hsa-mir-6780a, hsa-mir-6780b, hsa-mir-6782, hsa-mir-6783, hsa-mir-6784, hsa-mir-6786, hsa-mir-6787, hsa-mir-6788, hsa-mir-6789, hsa-mir-6791, hsa-mir-6793, hsa-mir-6794,
hsa-mir-6795, hsa-mir-6796, hsa-mir-6797, hsa-mir-6800, hsa-mir-6802, hsa-mir-6803, hsa-mir-6804, hsa-mir-6805, hsa-mir-6806, hsa-mir-6807, hsa-mir-6811, hsa-mir-6812, hsa-mir-6813, hsa-mir-6815, hsa-mir-6816, hsa-mir-6817, hsa-mir-6821, hsa-mir-6823, hsa-mir-6825, hsa-mir-6828, hsa-mir-6829, hsa-mir-6830, hsa-mir-6831, hsa-mir-6832, hsa-mir-6833,
hsa-mir-6835, hsa-mir-6836, hsa-mir-6837, hsa-mir-6838, hsa-mir-6839, hsa-mir-6840, hsa-mir-6841, hsa-mir-6842, hsa-mir-6844, hsa-mir-6845, hsa-mir-6846, hsa-mir-6848, hsa-mir-6849, hsa-mir-6856, hsa-mir-6857, hsa-mir-6858, hsa-mir-6859-1, hsa-mir-6859-3, hsa-mir-6861, hsa-mir-6862-1, hsa-mir-6862-2, hsa-mir-6864, hsa-mir-6865, hsa-mir-6866, hsa-mir-6867,
hsa-mir-6868, hsa-mir-6869, hsa-mir-6874, hsa-mir-6875, hsa-mir-6878, hsa-mir-6879, hsa-mir-6880, hsa-mir-6882, hsa-mir-6883, hsa-mir-6884, hsa-mir-6888, hsa-mir-6889, hsa-mir-6890, hsa-mir-6892, hsa-mir-6893, hsa-mir-7-1, hsa-mir-7106, hsa-mir-7108, hsa-mir-7110, hsa-mir-7111, hsa-mir-7112, hsa-mir-7113, hsa-mir-7114, hsa-mir-7150, hsa-mir-7152,
hsa-mir-7155, hsa-mir-7156, hsa-mir-7161, hsa-mir-718, hsa-mir-760, hsa-mir-762, hsa-mir-764, hsa-mir-765, hsa-mir-7705, hsa-mir-7706, hsa-mir-7843, hsa-mir-7845, hsa-mir-7846, hsa-mir-7853, hsa-mir-7854, hsa-mir-7974, hsa-mir-7976, hsa-mir-8055, hsa-mir-8057, hsa-mir-8063, hsa-mir-8072, hsa-mir-8075, hsa-mir-8077, hsa-mir-8078, hsa-mir-877,
hsa-mir-9-1, hsa-mir-9-2, hsa-mir-9-3, hsa-mir-921, hsa-mir-922, hsa-mir-92a-1, hsa-mir-92a-2, hsa-mir-92b, hsa-mir-93, hsa-mir-935, hsa-mir-937, hsa-mir-939, hsa-mir-940, hsa-mir-942, hsa-mir-943, hsa-mir-95, hsa-mir-9851, hsa-mir-9986
